# oculopharyngodistal myopathy 2

Organism: Rattus norvegicus
Source: Alliance of Genome Resources disease annotations
Evidence codes: IEA electronic annotation

An oculopharyngodistal myopathy that is characterized by onset of distal muscle weakness, mainly of the lower limbs, and/or ophthalmoplegia in the second or third decades of life, and that has material basis in heterozygous trinucleotide repeat expansion (GGC(n)) in the 5-prime untranslated region (UTR) of the GIPC1 gene on chromosome 19p13.

Associated genes (1):
- Gipc1 (GIPC PDZ domain containing family, member 1): implicated via orthology, IEA based on GIPC1 (Hsa)

Identifier: DOID:0081298
Synonyms: GIPC1-RELATED CONDITION; OPDM2
Parent terms: is a autosomal dominant disease; is a oculopharyngodistal myopathy
